Transcription factor: THAP12 (THAP domain containing 12)
Species: Homo sapiens
Database: TransmiR v3, ChIP-seq

Level 1: binding at a predicted promoter (12):
hsa-mir-10395, hsa-mir-10396a, hsa-mir-1180, hsa-mir-12136, hsa-mir-191, hsa-mir-3143, hsa-mir-3609, hsa-mir-3648-2, hsa-mir-425, hsa-mir-4638, hsa-mir-4746, hsa-mir-6724-3

Level 2: binding at a promoter supported by high-throughput data (10):
- hsa-mir-1226
- hsa-mir-1825
- hsa-mir-3115
- hsa-mir-4721
- hsa-mir-612
- hsa-mir-6125
- hsa-mir-6816
- hsa-mir-6874
- hsa-mir-762
- hsa-mir-8077
